Organism: Homo sapiens
Source: Gene Ontology annotations
Aspect: biological process
Evidence codes: IBA biological aspect of ancestor; IDA direct assay; IEA electronic annotation; IMP mutant phenotype; ISS sequence or structural similarity; TAS traceable author statement

Genes annotated directly (11):
- ETFA (electron transfer flavoprotein subunit alpha): involved in, IDA PMID:25416781
- ETFB (electron transfer flavoprotein subunit beta): involved in, IDA PMID:25416781
- ETFDH (electron transfer flavoprotein dehydrogenase): involved in, TAS
- HCCS (holocytochrome c synthase): involved in, TAS
- MT-CO1 (mitochondrially encoded cytochrome c oxidase I): involved in, IBA
- NDUFA5 (NADH:ubiquinone oxidoreductase subunit A5): involved in, IEA; IBA
- NDUFS4 (NADH:ubiquinone oxidoreductase subunit S4): involved in, IBA
- PPARGC1A (PPARG coactivator 1 alpha): involved in, ISS
- SDHA (succinate dehydrogenase complex flavoprotein subunit A): involved in, IDA PMID:7550341
- SDHB (succinate dehydrogenase complex iron sulfur subunit B): involved in, IBA; IEA
- UQCRFS1 (ubiquinol-cytochrome c reductase, Rieske iron-sulfur polypeptide 1): involved in, IMP PMID:31883641

Genes annotated directly: involved in, IEA (6):
- AIFM2 (AIF family member 2, ferroptosis suppressor)
- MT-CO3 (mitochondrially encoded cytochrome c oxidase III)
- MT-CYB (mitochondrially encoded cytochrome b)
- PINK1 (PTEN induced kinase 1)
- PLEC (plectin)
- VPS54 (VPS54 subunit of GARP complex)

Complexes and other annotated entities (1):
- Mitochondrial electron transfer flavoprotein complex: involved in, IDA PMID:25416781

Further genes annotated to more specific terms (78):
COX6A1, MT-ND6, UQCRHL, MT-ND2, UQCRQ, DGUOK, NDUFV3, COX7B, NDUFA7, NDUFA11, NDUFS3, UQCRB, NDUFA1, NDUFA2, SDHAF2, NDUFC2, NDUFA3, NDUFA12, UQCR11, COX4I2, NDUFB6, NDUFC2-KCTD14, COX7A2, NDUFB9, NDUFA9,
SDHD, UQCRH, COX6B1, NDUFB5, UQCRC2, UQCRC1, SDHC, UQCC3, COX7A1, NDUFB1, NDUFB10, COX6C, COX6A2, NDUFS7, MT-ND3, COX7B2, CYCS, COX5A, NDUFC1, COX7C, NDUFS8, NDUFAB1, NDUFA6, NDUFB8, COX8A,
NDUFS1, COX5B, NDUFA10, COX7A2P2, NDUFV2, COX8C, MT-ND5, COX4I1, SLC25A51, NDUFV1, COX7A2L, UQCR10, COXFA4, NDUFB7, NDUFB3, MT-ND4L, NDUFAF1, MT-ND1, NDUFB4, CYC1, UQCRFS1P1, NDUFS6, MT-ND4, NDUFB2, NDUFA8,
NDUFS2, MT-CO2, NDUFS5

GO term: respiratory electron transport chain
A process in which a series of electron carriers operate together to transfer electrons from donors such as NADH and FADH2 to any of several different terminal electron acceptors to generate a transmembrane electrochemical gradient.
Identifier: GO:0022904
Synonyms: electron transfer
Parent terms: is a electron transport chain; part of cellular respiration
Child terms with annotated genes: aerobic electron transport chain (84); ATP synthesis coupled electron transport (85)
